Organism: Macaca mulatta
Source: Gene Ontology annotations
Aspect: biological process
Evidence codes: IEA electronic annotation

Genes annotated directly (1):
- NARS1: involved in, IEA

Further genes annotated to more specific terms (1):
- DARS2 (aspartyl-tRNA synthetase 2, mitochondrial)

GO term: asparaginyl-tRNA aminoacylation
The process of coupling asparagine to asparaginyl-tRNA, catalyzed by asparaginyl-tRNA synthetase. The asparaginyl-tRNA synthetase is a class-II synthetase. The activated amino acid is transferred to the 3'-OH group of an asparagine-accetping tRNA.
Identifier: GO:0006421
Parent terms: is a tRNA aminoacylation for protein translation
Child terms with annotated genes: mitochondrial asparaginyl-tRNA aminoacylation (1)
